Relations of Homo sapiens CRYZL1 in MSigDB transcription factor motif sets, through Pathway Commons

CRYZL1 has its expression controlled by CEBPA; GFI1; MYOD1; PAX4; POU2F1; POU3F2; RFX1; SP1.